Organism: Danio rerio
Source: ZFIN single-gene phenotypes, by affected structure or process
Aspect: biological process

Genes whose perturbation gives this phenotype (1):
- pink1 (PTEN induced kinase 1): (disrupted) WT + MO1-pink1 ZDB-PUB-100211-26; (disrupted) WT + MO4-pink1 ZDB-PUB-100211-26

Further genes annotated to more specific terms (19):
ccsapb, cnr1, coro1a, dpysl2b, gli2a, glrx2, kctd13, kif22, kifbp, mapk3, ncam1a, neurog1, ntn1a, ntn1b, ppp4ca, robo2, tbx6, tlcd3ba, tpp1

Phenotype: central nervous system neuron axonogenesis
Generation of a long process from a neuron whose cell body resides in the central nervous system. The process carries efferent (outgoing) action potentials from the cell body towards target cells.
Identifier: GO:0021955
Parent terms: is a axonogenesis; part of central nervous system neuron development
Child terms with annotated genes: central nervous system projection neuron axonogenesis (18); efferent axon development in a lateral line nerve (2)
